Gene list: KEGG_LEUKOCYTE_TRANSENDOTHELIAL_MIGRATION
Species: Homo sapiens
Database: MSigDB 2026.2.Hs, KEGG legacy pathways
Description: Leukocyte transendothelial migration. Leukocyte migaration from the blood into tissues is vital for immune surveillance and inflammation. During this diapedesis of leukocytes, the leukocytes bind to endothelial cell adhesion molecules (CAM) and then migrate across the vascular endothelium. A leukocyte adherent to CAMs on the endothelial cells moves forward by leading-edge protrusion and retraction of its tail. In this process, alphaL /beta2 integrin activates through Vav1, RhoA, which subsequently activates the kinase p160ROCK. ROCK activation leads to MLC phosphorylation, resulting in retraction of the actin cytoskeleton. Moreover, Leukocytes activate endothelial cell signals that stimulate endothelial cell retraction during localized dissociation of the endothelial cell junctions. ICAM-1-mediated signals activate an endothelial cell calcium flux and PKC, which are required for ICAM-1 dependent leukocyte migration. VCAM-1 is involved in the opening of the endothelial passage through which leukocytes can extravasate. In this regard, VCAM-1 ligation induces NADPH oxidase activation and the production of reactive oxygen species (ROS) in a Rac-mediated manner, with subsequent activation of matrix metallopoteinases and loss of VE-cadherin-mediated adhesion.
Exact source: hsa04670

Members (116):
GNAI1 PIK3R2 CLDN5 ACTN1 PIK3R3 BCAR1 RAC2 CLDN8 MYL12A OCLN CLDN22 ACTN4 MAPK13 RAP1B ARHGAP35 ACTB GNAI2 CLDN19 MAPK14 CLDN1 PIK3CD CD99 PIK3R5 PLCG1 CLDN9
PTK2B AFDN VASP CTNNA3 CDC42 CLDN6 CTNNA1 MYL10 VCAM1 EZR ITGA4 CTNNB1 MYL12B ITGB1 ICAM1 VAV2 CLDN23 ROCK1 VAV3 CYBB ACTN2 MAPK11 PRKCA NCF2 RHOA
CLDN18 MYL2 CLDN15 RASSF5 PLCG2 MAPK12 CTNND1 MYL5 RAPGEF3 CLDN7 VCL MSN MYL9 CLDN17 MYL11 CLDN14 PIK3R1 CLDN11 PRKCB CXCR4 CLDN16 PTK2 VAV1 MMP2 NOX1
CLDN3 PIK3CB ITGAM JAM2 CDH5 ITGAL CTNNA2 NCF1 MMP9 TXK ROCK2 F11R NCF4 PRKCG PECAM1 PIK3CA ITK RAP1A MYL7 RAC1 RHOH JAM3 NOX3 CLDN4 CLDN10
CYBA ACTG1 THY1 ITGB2 RAPGEF4 CXCL12 ACTN3 GNAI3 SIPA1 PIK3CG ESAM CLDN20 PTPN11 PXN ARHGAP5 CLDN2
